Organism: Homo sapiens
Source: DisGeNET, all sources
Class: Laboratory Procedure

Score 0.1 to 0.3 (16):
- COL19A1 (collagen type XIX alpha 1 chain)
- IL18 (interleukin 18)
- RELN (reelin)
- PTS (6-pyruvoyltetrahydropterin synthase)
- RAD17 (RAD17 checkpoint clamp loader component)
- SPAST (spastin)
- XDH (xanthine dehydrogenase)
- LILRB1 (leukocyte immunoglobulin like receptor B1)
- TMED3 (transmembrane p24 trafficking protein 3)
- MEMO1 (mediator of cell motility 1)
- BIRC6 (baculoviral IAP repeat containing 6)
- NLRC4 (NLR family CARD domain containing 4)
- BCO2 (beta-carotene oxygenase 2)
- DPY30 (dpy-30 histone methyltransferase complex regulatory subunit)
- KGD4 (alpha-ketoglutarate dehydrogenase subunit 4)
- LINC02762 (long independently transcribed non-coding RNA 2762)

Disease: Interleukin 18 Measurement
UMLS: C2697766
